# TG(16:0/20:3n6/20:4(8Z,11Z,14Z,17Z))

Organism: Homo sapiens
Source: Harmonizome dataset HMDB Metabolites of Enzymes
Set type: metabolite
Association: protein-metabolite associations by manual literature curation
Measurement: association by literature curation

Genes (34):
- PNPLA3 (patatin like domain 3, 1-acylglycerol-3-phosphate O-acyltransferase)
- LPL (lipoprotein lipase)
- CEL (carboxyl ester lipase)
- DGAT1 (diacylglycerol O-acyltransferase 1)
- MTTP (microsomal triglyceride transfer protein)
- CPT1B (carnitine palmitoyltransferase 1B)
- PLB1 (phospholipase B1)
- PNLIPRP2 (pancreatic lipase related protein 2 (gene/pseudogene))
- LIPG (lipase G, endothelial type)
- CES1 (carboxylesterase 1)
- PNPLA4 (patatin like domain 4, phospholipase and triacylglycerol lipase)
- CD36 (CD36 molecule (CD36 blood group))
- MOGAT2 (monoacylglycerol O-acyltransferase 2)
- SLC27A1 (solute carrier family 27 member 1)
- P4HB (prolyl 4-hydroxylase subunit beta)
- DGAT2 (diacylglycerol O-acyltransferase 2)
- APOE (apolipoprotein E)
- APOA4 (apolipoprotein A4)
- APOB (apolipoprotein B)
- PNLIPRP1 (pancreatic lipase related protein 1)
- LIPE (lipase E, hormone sensitive type)
- CETP (cholesteryl ester transfer protein)
- APOA1 (apolipoprotein A1)
- PNLIP (pancreatic lipase)
- MGLL (monoglyceride lipase)
- CPT1A (carnitine palmitoyltransferase 1A)
- APOC3 (apolipoprotein C3)
- LIPF (lipase F, gastric type)
- CPT2 (carnitine palmitoyltransferase 2)
- MOGAT1 (monoacylglycerol O-acyltransferase 1)
- LIPA (lipase A, lysosomal acid type)
- APOA5 (apolipoprotein A5)
- MOGAT3 (monoacylglycerol O-acyltransferase 3)
- LIPC (lipase C, hepatic type)

Link: http://www.hmdb.ca/metabolites/HMDB44356
